# PD084089

Organism: Homo sapiens
Source: Probes & Drugs

Targets (5):
- HDAC1 (histone deacetylase 1): biochemical pActivity 8.3
- HDAC6 (histone deacetylase 6): biochemical pActivity 6.0
- HDAC7 (histone deacetylase 7): biochemical pActivity 4.35
- HDAC8 (histone deacetylase 8): biochemical pActivity 4.89
- HDAH: biochemical pActivity 4.5
